Phenotype: increased level of iron ion starvation-induced proteins
Species: Schizosaccharomyces pombe
Database: PomBase single-locus phenotype annotations
Description: A cell phenotype observed in the vegetative growth phase of the life cycle in which the amount of protein encoded by genes normally induced during iron ion starvation measured in a cell is higher than normal.
Identifier: FYPO:0002010
Synonyms: increased level of iron ion depletion-induced proteins; increased level of iron ion deprivation-induced proteins; increased level of iron ion starvation-induced proteins during vegetative growth; increased level of proteins expressed during iron ion starvation; increased level of proteins induced by iron ion starvation; increased protein level of genes (normally) induced during iron starvation
Parent terms: is a increased protein level during vegetative growth
Child terms with annotated genes: increased level of iron ion starvation-induced proteins during glutathione starvation (1)

Genes whose perturbation gives this phenotype (1):
- fxn1 (frataxin): fxn1delta (deletion, Other) PMID:23115244

Further genes annotated to more specific terms (1):
gcs1
